Gene set: PMC7689163-mmc4.xlsx-Cluster3vs4-E2F1 5 477 E2F1
Species: Homo sapiens
Database: Enrichr library Rummagene transcription factors
Study: PMC7689163
Set type: gene sets mined from supplementary tables of open-access papers
Resource: https://rummagene.com/

Genes (124):
RFC2, PRIM2, ATM, MDC1, ZNF22, NUDC, SIVA1, CCNE1, RRM1, CDKN1A, THBS1, CDC6, CDKN2C, TK1, MCM6, E2F3, MCM4, GINS1, DHFR, VRK1, RFC5, CDC20, STK17B, VIM, VEGFB,
STMN1, AURKA, CCNB2, YARS1, NDC80, HMGB2, SMARCB1, RAD52, RPA3, NUCLEOLIN, RACGAP1, TOP2B, TOPBP1, RBL1, DBF4, CSE1L, HMGN1, WEE1, NR4A3, ATAD2, XRCC1, E2F2, CCNF, MSH2, CASP3,
PKNOX1, CDKN2A, ENO2, RAN, PCNA, DUT, DHFR2, CEBPA, EGR2, PDK4, LTA4H, HELLS, CDK1, CDKN2D, ECT2, RBFOX2, CCNA2, RB1, RFC3, CDC45, NUSAP1, PSAT1, CCNB1, MCM5, CASP7,
PPM1G, DDIT3, RAD54L, GMNN, KIF23, RBBP8, PRKAA2, CLIC1, CDK2, NMI, MYBL2, ORC1, CDC25B, POLA1, CDCA4, AURKB, RRM2, DDAH2, DNMT1, FBXO5, POLD1, RAD51, EZH2, MCM7, MCM2,
TFAM, TYMS, MAD2L1, E2F8, BOK, E2F1, SMC4, CHEK2, MCM3, CFLAR, MTBP, FOXM1, CHEK1, RPA2, HNRNPD, NPAT, CCNE2, FANCD2, RFC4, FEN1, TOP2A, BCL2L11, BIRC5, UHRF1
